Organism: Homo sapiens
Source: miEAA, miRTarBase mature

microRNAs (31):
hsa-miR-4287 hsa-miR-6801-3p hsa-miR-6752-3p hsa-miR-3909 hsa-miR-6892-3p hsa-miR-3620-3p hsa-miR-6734-3p hsa-miR-18a-3p hsa-miR-7848-3p hsa-miR-6887-3p hsa-miR-6886-3p hsa-miR-6749-3p hsa-miR-4469 hsa-miR-6748-3p hsa-miR-3162-3p hsa-miR-331-3p hsa-miR-6810-3p hsa-miR-6865-3p hsa-miR-6826-3p hsa-miR-6862-3p hsa-miR-6735-3p hsa-miR-6784-3p hsa-miR-938 hsa-miR-335-5p hsa-miR-4685-3p
hsa-miR-24-3p hsa-miR-6867-3p hsa-miR-7113-3p hsa-miR-214-5p hsa-miR-6852-3p hsa-miR-6795-3p

microRNA set: UBD
